microRNA set: Embryonal carcinoma
Species: Homo sapiens
Database: miEAA, MNDR precursor

microRNAs (134):
hsa-mir-1302-7, hsa-mir-1-1, hsa-mir-92a-2, hsa-mir-302b, hsa-mir-9-2, hsa-mir-526a-2, hsa-mir-29b-1, hsa-mir-7-1, hsa-mir-519a-1, hsa-mir-1285-2, hsa-let-7a-2, hsa-mir-509-2, hsa-mir-1302-2, hsa-mir-101-2, hsa-mir-103b-1, hsa-mir-1285-1, hsa-mir-181b-1, hsa-mir-7-2, hsa-mir-125b-2, hsa-mir-450a-1, hsa-mir-1233-1, hsa-mir-329-2, hsa-mir-92a-1, hsa-mir-26a-2, hsa-mir-3179-1,
hsa-mir-516b-2, hsa-mir-1233-2, hsa-mir-550a-2, hsa-mir-521-2, hsa-mir-941-3, hsa-mir-26a-1, hsa-mir-320c-2, hsa-mir-550b-1, hsa-mir-320d-1, hsa-mir-376a-2, hsa-mir-1-2, hsa-mir-181b-2, hsa-mir-9-1, hsa-mir-320d-2, hsa-mir-513a-2, hsa-let-7f-2, hsa-mir-548a-1, hsa-mir-218-2, hsa-mir-3179-3, hsa-mir-129-2, hsa-mir-124-1, hsa-mir-133a-2, hsa-mir-16-2, hsa-mir-515-2, hsa-mir-133a-1,
hsa-mir-19b-1, hsa-mir-518a-1, hsa-mir-103a-1, hsa-mir-515-1, hsa-mir-103a-2, hsa-mir-548d-1, hsa-mir-509-3, hsa-mir-550b-2, hsa-mir-1302-3, hsa-mir-513a-1, hsa-mir-196a-2, hsa-mir-1302-5, hsa-mir-181a-1, hsa-let-7b, hsa-let-7a-1, hsa-mir-378d-1, hsa-mir-378d-2, hsa-mir-320c-1, hsa-mir-24-2, hsa-mir-29b-2, hsa-mir-516a-1, hsa-mir-9-3, hsa-mir-125b-1, hsa-mir-941-4, hsa-mir-24-1,
hsa-mir-1302-6, hsa-mir-526a-1, hsa-mir-199a-1, hsa-mir-101-1, hsa-mir-16-1, hsa-mir-550a-1, hsa-mir-521-1, hsa-mir-516a-2, hsa-mir-518a-2, hsa-mir-514a-1, hsa-mir-218-1, hsa-mir-512-1, hsa-mir-548d-2, hsa-mir-194-2, hsa-mir-129-1, hsa-mir-1302-4, hsa-mir-3130-2, hsa-mir-320b-1, hsa-mir-194-1, hsa-let-7f-1, hsa-mir-376a-1, hsa-mir-320b-2, hsa-mir-138-2, hsa-let-7a-3, hsa-mir-1302-8,
hsa-mir-135a-1, hsa-mir-181a-2, hsa-mir-105-1, hsa-mir-509-1, hsa-mir-19b-2, hsa-mir-135a-2, hsa-mir-30c-1, hsa-mir-103b-2, hsa-mir-30c-2, hsa-mir-138-1, hsa-mir-512-2, hsa-mir-153-1, hsa-mir-548a-3, hsa-mir-329-1, hsa-mir-124-3, hsa-mir-105-2, hsa-mir-514a-3, hsa-mir-124-2, hsa-mir-3179-2, hsa-mir-516b-1, hsa-mir-153-2, hsa-mir-7-3, hsa-mir-199a-2, hsa-mir-3130-1, hsa-mir-450a-2,
hsa-mir-941-1, hsa-mir-550a-3, hsa-mir-128-2, hsa-mir-514a-2, hsa-mir-548a-2, hsa-mir-519a-2, hsa-mir-128-1, hsa-mir-1302-1, hsa-mir-196a-1
